RND3 (Homo sapiens): relations recorded in MSigDB transcription factor motif sets

RND3 has its expression controlled by ESRRA; LEF1; MAX; MYC; VDR.